# developmental and epileptic encephalopathy, 75

Organism: Homo sapiens
Source: GenCC gene-disease validity submissions

Genes (1):
- PARS2 (prolyl-tRNA synthetase 2, mitochondrial): moderate (autosomal recessive, Ambry Genetics); strong (autosomal recessive, Labcorp Genetics (formerly Invitae)) PMID:25629079 PMID:27290639; strong (autosomal recessive, PanelApp Australia) PMID:25629079 PMID:28077841; definitive (autosomal recessive, G2P) PMID:25629079 PMID:28077841

Identifier: MONDO:0032752
